GO term: transcription elongation-coupled chromatin remodeling
Species: Caenorhabditis elegans
Database: Gene Ontology annotations
Description: A chromatin remodeling process that reestablishes the chromatin structure following the passage of RNA polymerase II during transcription elongation, thus preventing cryptic transcription initiation.
Identifier: GO:0140673
Synonyms: co-transcriptional chromatin reassembly; euchromatin maintenance during transcription elongation; maintenance of chromatin integrity during transcription elongation by RNAPII; maintenance of transcriptionally active chromatin during transcription elongation; transcription elongation coupled chromatin remodeling; transcriptional elongation-coupled chromatin remodeling
Parent terms: is a chromatin remodeling; part of transcription elongation by RNA polymerase II
Aspect: biological process
Evidence codes: IBA biological aspect of ancestor; IEA electronic annotation; IMP mutant phenotype

Genes annotated directly (4):
- sig-7 (Peptidyl-prolyl cis-trans isomerase sig-7): involved in, IMP PMID:27541139
- spt-4 (Transcription elongation factor SPT4): involved in, IEA
- emb-5 (Suppressor of Ty 6 homolog): involved in, IEA
- spt-16 (FACT complex subunit spt-16): involved in, IBA
